glomerulonephritis
Caenorhabditis elegans, Alliance of Genome Resources disease annotations

A nephritis that causes inflammation of the glomeruli located in kidney.

Identifier: DOID:2921
Synonyms: Bright disease
Parent terms: is a nephritis; is a Glomerular Diseases
Child terms with annotated genes: glomerulosclerosis (50); lupus nephritis (6); lipoid nephrosis (8); membranous glomerulonephritis (35); acute proliferative glomerulonephritis (9); IgA glomerulonephritis (20); rapidly progressive glomerulonephritis (9); anti-basement membrane glomerulonephritis (21); mesangial proliferative glomerulonephritis (16)
Evidence codes: IEA electronic annotation

Associated genes (38):
- acn-1 (Inactive angiotensin-converting enzyme-related protein): implicated via orthology, IEA based on Ace (Rno)
- cbp-1 (Protein cbp-1): marker via orthology, IEA based on EP300 (Hsa)
- cyp-13A1 (Putative cytochrome P450 CYP13A1): implicated via orthology, IEA based on Tbxas1 (Rno)
- cyp-13A10 (Putative cytochrome P450 CYP13A10): implicated via orthology, IEA based on Tbxas1 (Rno)
- cyp-13A11 (Cytochrome P450): implicated via orthology, IEA based on Tbxas1 (Rno)
- cyp-13A12 (Cytochrome P450): implicated via orthology, IEA based on Tbxas1 (Rno)
- cyp-13A2 (Putative cytochrome P450 CYP13A2): implicated via orthology, IEA based on Tbxas1 (Rno)
- cyp-13A3 (Putative cytochrome P450 CYP13A3): implicated via orthology, IEA based on Tbxas1 (Rno)
- cyp-13A4 (Putative cytochrome P450 CYP13A4): implicated via orthology, IEA based on Tbxas1 (Rno)
- cyp-13A5 (Putative cytochrome P450 CYP13A5): implicated via orthology, IEA based on Tbxas1 (Rno)
- cyp-13A6 (Putative cytochrome P450 CYP13A6): implicated via orthology, IEA based on Tbxas1 (Rno)
- cyp-13A7 (Putative cytochrome P450 CYP13A7): implicated via orthology, IEA based on Tbxas1 (Rno)
- cyp-13A8 (Putative cytochrome P450 CYP13A8): implicated via orthology, IEA based on Tbxas1 (Rno)
- cyp-13B1 (Putative cytochrome P450 cyp-13B1): implicated via orthology, IEA based on Tbxas1 (Rno)
- cyp-13B2 (Cytochrome P450): implicated via orthology, IEA based on Tbxas1 (Rno)
- cyp-25A2 (Cytochrome P450): implicated via orthology, IEA based on Tbxas1 (Rno)
- emb-9 (Collagen alpha-1(IV) chain): implicated via orthology, IEA based on Col4a3 (Rno)
- ina-1 (Integrin alpha ina-1): marker via orthology, IEA based on Itga3 (Rno)
- kin-32 (Inactive tyrosine-protein kinase kin-32): marker via orthology, IEA based on PTK2B (Hsa)
- let-805 (Fibronectin type-III domain-containing protein;SHOCT domain-containing protein): marker via orthology, IEA based on FN1 (Hsa)
- mlt-7 (Peroxidase mlt-7 light chain): marker via orthology, IEA based on MPO (Hsa)
- mthf-1 (putative methylenetetrahydrofolate reductase (NADPH)): implicated via orthology, IEA based on MTHFR (Hsa)
- mua-3 (Transmembrane cell adhesion receptor mua-3): marker via orthology, IEA based on Fbn1 (Rno)
- nex-2 (Annexin): marker via orthology, IEA based on Anxa5 (Rno)
- paf-1 (1-alkyl-2-acetylglycerophosphocholine esterase): marker via orthology, IEA based on PLA2G7 (Hsa)
- paf-2 (Platelet-activating factor acetylhydrolase homolog 2): marker via orthology, IEA based on PLA2G7 (Hsa)
- pat-3 (Integrin beta pat-3): marker via orthology, IEA based on ITGB3 (Hsa), Itgb1 (Rno), Itgb3 (Rno)
- pvf-1 (Platelet-derived growth factor (PDGF) family profile domain-containing protein): implicated via orthology, IEA based on Pdgfb (Rno)
- skpo-1 (Peroxidase skpo-1): marker via orthology, IEA based on MPO (Hsa)
- skpo-2 (peroxidase): marker via orthology, IEA based on MPO (Hsa)
- sma-2 (Dwarfin sma-2;MH2 domain-containing protein): marker via orthology, IEA based on Smad1 (Rno)
- srp-2 (Serpin domain-containing protein): implicated via orthology, IEA based on SERPINE1 (Hsa) | marker via orthology, IEA based on Agt (Rno)
- srp-6 (Serpin domain-containing protein): marker via orthology, IEA based on Agt (Rno)
- srp-7 (Serpin domain-containing protein): marker via orthology, IEA based on Agt (Rno)
- srp-8 (Serpin domain-containing protein): marker via orthology, IEA based on Agt (Rno) | implicated via orthology, IEA based on SERPINE1 (Hsa)
- Y71H2AM.11 (Peptidase M20 dimerization domain-containing protein): implicated via orthology, IEA based on CNDP1 (Hsa)
- zmp-5 (Peptidase metallopeptidase domain-containing protein): marker via orthology, IEA based on MMP3 (Hsa), Mmp3 (Rno)
- zmp-6 (Peptidase metallopeptidase domain-containing protein): marker via orthology, IEA based on MMP3 (Hsa), Mmp3 (Rno)

Further genes annotated to more specific terms (92):
F07F6.8, sto-1, rgs-10, Y69E1A.3, K09B11.5, hsp-25, hum-1, pmk-1, sta-1, pmk-2, sto-3, C15C8.4, K03B8.6, tax-6, shc-1, sec-6, dgk-2, Y52D5A.2, plc-1, slt-1, add-2, gldi-2, egl-15, ost-1, C27C7.5,
F49F1.18, wrt-4, wrt-7, egl-38, wrt-6, hum-7, T25B9.5, zmp-2, daf-2, sox-4, wrt-8, let-363, abt-2, pat-2, ani-3, ZK1128.7, jun-1, daf-4, gei-17, unc-122, zmp-3, magi-1, syg-2, F49F1.10, F53A10.2,
Y34B4A.4, crb-1, sto-5, rme-2, srgp-1, snr-6, ced-9, nsy-1, bre-4, lrp-1, cki-2, cki-1, kin-21, metr-1, F46A8.4, F46A8.5, sto-2, F59F5.3, arx-1, sex-1, mif-1, C36B7.2, F46A8.8, jnk-1, add-1,
rgs-7, ani-1, nhr-6, hsp-12.1, atn-1, rgs-11, wrt-1, hsp-12.2, trp-1, cdap-2, pax-2, ensh-1, F49F1.9, nep-2, ani-2, otub-1, rho-1
